# positive regulation of macrophage migration inhibitory factor signaling pathway

Organism: Gallus gallus
Source: Gene Ontology annotations
Aspect: biological process
Evidence codes: IEA electronic annotation

Any process that activates or increases the frequency, rate or extent of macrophage migration inhibitory factor signaling pathway.

Genes annotated directly (2):
- CD74 (CD74 molecule): involved in, IEA
- CXCR4 (C-X-C motif chemokine receptor 4): involved in, IEA

Identifier: GO:2000448
Synonyms: positive regulation of macrophage migration inhibitory factor signalling pathway; positive regulation of MIF signaling pathway
Parent terms: is a positive regulation of cytokine-mediated signaling pathway; is a regulation of macrophage migration inhibitory factor signaling pathway
Regulates: positively regulates macrophage migration inhibitory factor signaling pathway
